# polycystic kidney disease 2

Organism: Danio rerio
Source: Alliance of Genome Resources disease annotations
Evidence codes: IEA electronic annotation

A autosomal dominant polycystic kidney disease that has material basis in autosomal dominant inheritance of mutation in the PKD2 gene on chromosome 4q22.1.

Associated genes (2):
- pkd2 (polycystic kidney disease 2): implicated via orthology, IEA based on PKD2 (Hsa), Pkd2 (Dme), Pkd2 (Mmu)
- pkd2l1 (polycystic kidney disease 2-like 1): implicated via orthology, IEA based on Pkd2 (Dme)

Identifier: DOID:0110859
Synonyms: adult polycystic kidney disease type 2; adult polycystic kidney disease, type II; APKD2; PKD2; polycystic kidney disease, type 2; polycystic kidney, type 2 autosomal dominant disease
Parent terms: is a autosomal dominant polycystic kidney disease
